Organism: Homo sapiens
Source: Enrichr library IDG Drug Targets 2022
Set type: protein targets of a drug or compound
Resource: https://drugcentral.org/

Genes (9):
SCN5A HCN4 KCNJ5 CHRM3 HRH1 CHRM1 SLC22A1 CHRM2 KCNH2

Gene list: Disopyramide
